Organism: Homo sapiens
Source: Orphanet rare diseases and associated genes

Associated genes (1):
- DICER1 (dicer 1, ribonuclease III): major susceptibility factor, PMID:24761742 PMID:21205968 PMID:21882293

Disease: Gynandroblastoma
Identifier: ORPHA:99914
Parent terms: is a Malignant sex cord stromal tumor of ovary
